# Smith-McCort dysplasia

Organism: Saccharomyces cerevisiae S288C
Source: Alliance of Genome Resources disease annotations
Evidence codes: ISS sequence or structural similarity

A Dyggve-Melchior-Clausen disease that is characterized by short limbs and a short trunk with a barrel-shaped chest.

Associated genes (1):
- SEC4 (Rab family GTPase SEC4): implicated, ISS based on RAB33B (Hsa) PMID:28542158

Identifier: DOID:0060247
Synonyms: SMC
Parent terms: is a Dyggve-Melchior-Clausen disease
